Glycerophospholipid Metabolic Process (GO:0006650)
Homo sapiens, Enrichr library GO Biological Process 2026

Set type: genes annotated to a Gene Ontology biological process
Resource: http://www.geneontology.org/

Genes (63):
ABCA3, ABHD12, ABHD3, ABHD6, ACP6, APOA4, CETP, CLN3, CPNE1, CPNE3, CPNE6, CPNE7, DGKH, ENPP6, FAR1, FIG4, GDE1, GDPD1, GDPD3, GPAM, GPAT2, GPCPD1, HDHD5, LCAT, LPIN1,
MTMR3, OC90, PAFAH1B1, PGAP3, PGP, PIGW, PIKFYVE, PITPNM1, PLA1A, PLA2G10, PLA2G15, PLA2G1B, PLA2G2A, PLA2G2C, PLA2G2D, PLA2G2E, PLA2G2F, PLA2G3, PLA2G4A, PLA2G4B, PLA2G4C, PLA2G4D, PLA2G4E, PLA2G4F, PLA2G5,
PLA2G6, PLA2G7, PLAAT1, PNPLA3, PNPLA6, PON1, PRDX6, SERINC1, SERINC5, SMPD4, TIPE3, VAC14, VAPB
